TMEM126A (Homo sapiens): relations recorded in curated interaction databases

TMEM126A interacts with ACKR2 (BioGRID) [PMID 33961781]; APLNR (BioGRID) [PMID 33961781]; APOO (BioGRID) [PMID 32877691]; ARMC6 (BioGRID) [PMID 33961781]; ATAD3A (IntAct) [PMID 22453275]; BAG3 (IntAct/BioGRID) [PMID 26496610]; C1orf210 (BioGRID) [PMID 33961781]; CCNF (BioGRID) [PMID 36114006]; CDK4 (IntAct/BioGRID) [PMID 26496610]; CFTR (IntAct) [PMID 36012204]; CHCHD2 (BioGRID) [PMID 27499296]; CLEC16A (BioGRID) [PMID 36538041]; COLEC12 (BioGRID) [PMID 33961781]; COX4I1 (BioGRID) [PMID 34079125]; CSNK2A2 (IntAct/BioGRID) [PMID 26496610]; DIAPH3 (BioGRID) [PMID 33961781]; DNAJC30 (BioGRID) [PMID 33957083]; DTX1 (BioGRID) [PMID 32937373]; DUSP12 (BioGRID) [PMID 27432908]; DUSP2 (BioGRID) [PMID 27432908]; DUSP6 (BioGRID) [PMID 27432908]; E2F4 (BIND) [PMID 11799066]; EDNRA (BioGRID) [PMID 33961781]; EFNA2 (BioGRID) [PMID 33961781]; ESR2 (BioGRID) [PMID 29509190].
TMEM126A interacts with EWSR1 (BioGRID) [PMID 22939629]; EYA3 (BioGRID) [PMID 27432908]; FBXL17 (BioGRID) [PMID 31560077]; FBXO6 (BioGRID) [PMID 32409323]; FFAR1 (BioGRID) [PMID 33961781]; GLMN (BioGRID) [PMID 33961781]; GPR182 (BioGRID) [PMID 33961781]; GPR52 (BioGRID) [PMID 33961781]; HAUS7 (BioGRID) [PMID 33961781]; IMMP1L (IntAct/BioGRID) [PMID 31617661]; INS (BioGRID) [PMID 32457219]; IPO7 (BioGRID) [PMID 33961781]; KCNE4 (BioGRID) [PMID 33961781]; KCNK1 (BioGRID) [PMID 33961781]; KIF14 (BioGRID) [PMID 31586073]; KRBOX4 (IntAct/BioGRID) [PMID 26496610]; LAMB1 (BioGRID) [PMID 33961781]; LPAR1 (BioGRID) [PMID 33961781]; LPAR2 (BioGRID) [PMID 33961781]; LRBA (BioGRID) [PMID 33961781]; LRRC73 (BioGRID) [PMID 33961781]; LYPD3 (BioGRID) [PMID 33961781]; MBOAT1 (IntAct/BioGRID) [PMID 26496610]; MIGA1 (BioGRID) [PMID 33961781]; MRPS22 (BioGRID) [PMID 22939629].
TMEM126A interacts with NDUFA4 (BioGRID) [PMID 27499296]; PARD6A (IntAct/BioGRID) [PMID 26496610]; PARL (IntAct/BioGRID) [PMID 31617661]; PARP1 (BioGRID) [PMID 35013556]; PCBP4 (BioGRID) [PMID 33961781]; PIGN (BioGRID) [PMID 33961781]; PLEKHA4 (BioGRID) [PMID 31091453]; RAMP3 (BioGRID) [PMID 33961781]; RHOA (BioGRID) [PMID 31871319]; RHOB (BioGRID) [PMID 31871319]; RHOJ (BioGRID) [PMID 31871319]; S1PR1 (BioGRID) [PMID 33961781]; SAAL1 (BioGRID) [PMID 33961781]; SASS6 (BioGRID) [PMID 33961781]; SFXN1 (BioGRID) [PMID 22939629, 34079125]; SH2D3C (IntAct/BioGRID) [PMID 31980649]; SLC1A1 (BioGRID) [PMID 33961781]; SLC25A3 (BioGRID) [PMID 22939629]; SLC39A4 (BioGRID) [PMID 33961781]; SLC6A5 (BioGRID) [PMID 33961781]; SMC6 (IntAct/BioGRID) [PMID 26496610]; SMPD1 (BioGRID) [PMID 33961781]; SPPL2B (BioGRID) [PMID 33961781]; SRSF2 (BioGRID) [PMID 22939629]; SRSF3 (BioGRID) [PMID 22939629].
TMEM126A interacts with SSBP1 (BioGRID) [PMID 22939629]; STRN3 (IntAct/BioGRID) [PMID 26496610]; TACR1 (BioGRID) [PMID 33961781]; TBC1D15 (BioGRID) [PMID 33961781]; TGM2 (IntAct/BioGRID) [PMID 26496610]; TIPARP (BioGRID) [PMID 35439318]; TMEM182 (BioGRID) [PMID 33961781]; TMEM63A (BioGRID) [PMID 33961781]; TMEM79 (BioGRID) [PMID 33961781]; TNFSF18 (BioGRID) [PMID 33961781]; TSPAN15 (BioGRID) [PMID 33961781]; TUBGCP2 (BioGRID) [PMID 33961781]; VIPR1 (BioGRID) [PMID 33961781]; ZWINT (IntAct/BioGRID) [PMID 26496610].